Set: Tyrphostin B42 TTD 00011609
Species: Homo sapiens
Database: Enrichr library DSigDB
Set type: genes related to a drug: targets, kinase assay hits, perturbation signatures and literature links
Resource: http://tanlab.ucdenver.edu/DSigDB/DSigDBv1.0/

Genes (23):
ALPI, BAZ2B, CBX1, CYP1A2, CYP3A4, EGFR, EHMT2, GLS, GMNN, HIF1A, HSD17B10, HSP90AA1, HSPA5, IDE, JAK2, JAK3, KCNH2, KDM4E, PLA2G7, POLH, RECQL, STK33, TDP1
